P-type calcium transporter activity involved in regulation of presynaptic cytosolic calcium ion concentration
Rattus norvegicus, Gene Ontology annotations

A calcium-transporting P-type ATPase activity involved in regulation of presynaptic cytosolic calcium ion concentration.

Identifier: GO:1905056
Synonyms: ATP phosphohydrolase (Ca2+-transporting) involved in regulation of presynaptic cytosolic calcium ion concentration; ATPase-coupled calcium ion transmembrane transporter activity involved in regulation of presynaptic cytosolic calcium levels; Ca(2+)-transporting ATPase activity involved in regulation of presynaptic cytosolic calcium ion concentration; Ca2+-pumping ATPase activity involved in regulation of presynaptic cytosolic calcium ion concentration; Ca2+-transporting ATPase activity involved in regulation of presynaptic cytosolic calcium ion concentration; calcium transporting ATPase activity involved in regulation of presynaptic cytosolic calcium ion concentration
Parent terms: is a P-type calcium transporter activity
Aspect: molecular function
Evidence codes: ISO sequence orthology

Genes annotated directly (1):
- Atp2b3 (ATPase plasma membrane Ca2+ transporting 3): enables, ISO
